Organism: Caenorhabditis elegans
Source: WormEnrichr library Coexpression Predicted GO Biological Process 2018
Set type: genes predicted for the term from their co-expression with genes already linked to it

Genes (200):
fshr-1, gcp-2.1, F11F1.1, pyk-2, nhr-80, acl-7, acl-12, sma-4, msi-1, K07E3.4, catp-1, cyp-34A9, smp-2, F56F10.1, F25E2.3, let-23, npr-28, acox-1.4, smf-3, Y43C5A.3, C31H5.6, nlp-40, aagr-1, cyp-33E3, abf-2,
srdh-1, vhp-1, srp-6, Y32F6A.5, flr-1, nas-5, pah-1, cpt-3, gtl-1, ipla-2, itr-1, F19C7.2, cyp-34A8, catp-7, abhd-5.1, ctl-2, vglu-3, lys-7, ncr-1, cyp-33C9, cbl-1, cyp-33C7, fat-4, cpr-3, cyp-34A5,
cyp-33C8, glc-1, lipl-5, dach-1, ftn-1, Y7A5A.1, nspg-6, Y4C6B.2, C26C6.9, zipt-2.1, syx-2, pbo-4, cyp-33E2, cyp-35B3, kcc-2, hizr-1, fat-2, bas-1, cyp-33C3, kin-16, R11F4.1, lys-2, cyp-35A4, aagr-2, nrf-5,
F35C8.5, sulp-7, asm-2, lin-18, glna-2, ets-9, asp-3, cyp-34A7, bar-1, gob-1, K08D8.5, cyp-33E1, srp-8, sta-2, cyp-33C4, pgp-3, lgc-32, clc-1, slc-17.4, pept-3, nekl-2, clp-4, Y47G6A.5, osm-11, sulp-8,
twk-1, Y70G10A.3, lec-8, pmt-1, C49C3.9, cdr-1, spp-1, ctsa-1.2, lgmn-1, dpy-31, cri-2, acy-4, R07E3.4, R08F11.1, tbh-1, cup-16, nhr-8, cyp-35C1, pqm-1, ttm-2, slc-17.6, thn-2, Y51A2D.13, sek-4, ctsa-2,
swt-1, C01B10.3, hen-1, B0303.11, C26B9.5, tdo-2, cyp-35B2, sod-4, avr-15, Y105C5A.24, gba-1, sma-10, cyp-35A3, dhp-1, faah-1, cdr-4, fat-5, mdl-1, twk-5, swt-6, cdr-2, slc-9B.2, asp-6, cpz-2, cat-4,
cnnm-2, jun-1, cyp-34A2, glna-1, gpd-3, spl-3, F09G2.1, fat-3, pcp-1, cyp-33C6, R02F2.8, aex-1, pgp-11, nhx-4, F47E1.2, D2030.2, abt-4, cyp-35A2, Y40H7A.10, klf-1, B0252.1, cyp-35B1, tmem-135, pck-2, scrm-1,
aman-3, prx-13, kgb-2, lipl-4, R09F10.1, hacl-1, ZK550.6, C18B2.4, fat-6, R07E3.1, sulp-2, F35F10.1, ctsa-1.1, acox-3, asp-4, catp-3, F20G2.5, cgt-2, ptr-20, lfe-2, vamp-8, Y51B9A.9, asp-5, cyp-35A1, twk-34

Set: drug catabolic process (GO:0042737)
